# SMAD5 (SMAD family member 5)

Organism: Homo sapiens
Source: ChEA3 tissue library, ovary
Content: genes co-expressed with the factor in samples of this tissue

Co-expressed genes (300):
CCNJ, RP4-659I19.1, RP11-96J19.4, RP1-196A12.1, CD164L2, OR7E100P, VN2R17P, CNN2P4, RP11-103C3.2, RP11-511I11.1, FAM120A2P, GPR18, GID4, ZNF761, CTB-10G5.1, AC136352.3, SDCBP2P1, TIMELESS, RP11-114M1.3, MYOM3, CTA-313A17.2, RP11-349G13.3, THSD1, RP11-452G18.1, FAM8A4P,
ZNF621, CPXM2, WBP2NL, COX8C, RP11-582E3.4, FREY1, TYW5, BRD9P2, RP6-191P20.3, GRPEL2P2, STX12, TUBAP4, ABCG1, BNIP3P16, LRRC18, WWP2, NUTM2F, GZMB, CTC-571O20.1, GLT8D2, DAP3P2, RP13-228J13.8, OFCC1, CEP112, ATP23,
KRT18P23, AC092642.1, C9orf72, OR8B5P, PIGM, MTND5P25, RP1-305B16.3, BASP1P1, H2AZP1, MYLKP1, PPP3CC, RP11-353N4.5, AC002366.3, FAM177A1P1, APTX, EDNRA, SIPA1L3, MTCYBP21, MTCO3P45, OR9Q1, BCKDHA, MUC5AC, HDAC1P1, RP11-15B24.3, DENND4C,
SH3D19, CUTC, ISM1, BCRP7, MTND2P8, KRT18P56, RP11-767L7.1, LNPK, SPDYE14, FNIP1, RP11-613F7.1, CTU2, FBXO9, RP11-15J10.9, RP11-701H24.9, PRKG2, HSFX1, CTD-2561J22.1, MTRF1L, RP11-386M24.5, RCBTB1, RP11-367O10.1, NAA30, LY75, AC090945.1,
TSSK5P, ODCP, CTD-3116E22.6, PYHIN1, CPSF4, ZNF791, IGHD, SEC24A, CTD-3187F8.15, KIR2DL1, VDAC1P7, RP4-775C13.1, RPL35AP23, DBT, NBR1, RPL12P44, HASPIN, TPI1P3, CCDC106, RP11-640M9.4, STAG3L1, URGCP, CLVS2, RPE, BACE2,
TNKS2, SOD2P1, FGF16, CENPS, OLFML2A, PIK3C2A, RAMP2, CUL5, DRC4, RPS6KC1, PMS2P5, ZNF439, OR8B10P, LPGAT1, TGFB1I1, KRT37, RP1-21O18.3, C5orf24, HNRNPA1P72, MYO9A, NRP2, FAM149B1, MINDY2, EVI5, RPL10P5,
UBR1, RAD9B, BNIP3P7, CARD6, AC084219.2, RP11-290L7.5, DRICH1, DOCK10, TMLHE, KERA, RAB23, RPA2, SNTB2, IPO5P1, TAOK1, SNX13, PRPF40A, SKA2P1, RP1-152L7.8, FNDC3A, RP11-420K10.1, CTD-2007H13.1, CFAP91, RP11-471G13.5, NAA25,
CARF, RLIMP2, RNF2, METTL21AP1, RP1-228H13.1, CROT, CNTN1, ZNF800, CLEC2D, APPL1, ZNF124, PDCL3P6, BMPR1A, SPAST, KPNA3, ZMYM4, AFF4, RIMKLBP2, SETP12, ZSCAN32, HINT1, MIB1, RP11-574K11.31, CT45A7, TRAPPC11,
LYRM1, CFAP97, GJE1, RIF1, MORC3, ARHGEF3, RPL9P32, RNF135, SCYL2, MEGF10, GRP, ZDHHC21, ATP1B1P1, MOB3B, ANKRD42, FAM231D, TRAPPC8, GABPA, AP000295.9, SACK1C, AC008280.1, PTAR1, UGGT1, FEM1B, ZNF451,
ERCC6L2, PPM1A, FBXL3, CTC-338M12.13, LCLAT1, BNIP2, DMXL1, COQ10A, MOB1A, PDS5A, ZZZ3, CLK4, MTCO3P16, ZBTB8A, LATS1, CHRFAM7A, ZNF322, LRFN1, RP11-345K20.2, ZNF33B, FAR2P3, ATL3, LARS1, ZDHHC20, ARHGAP12,
ZBTB1, PPP4R2, ALG10B, WNT4, LCOR, SP3, AC068522.4, BX004987.1, RP11-302B13.5, ZCCHC7, DDX6, ERBIN, KLHL8, ZNF155, DNM1P46, NANOGP2, AC008264.4, SETX, NCOR1, XPO1, AK3P3, DPY19L4, POLR2M, NPAS3, RP13-33H18.1,
RAC1P9, TBCEL, ATP11B, MAP4K3, TWSG1, BNIP3P10, ARL5A, BTBD1, OR5BH1P, SNX18P14, WAPL, FBLN5, WASHC4, AC068135.1, MAN1A2, UBE4B, SPATA18, SF3B1, RPS3P2, RP11-345I18.4, SENP7, MATR3, PCMTD1, ZSCAN20, OR8D2
